RQC complex
Xenopus laevis, Gene Ontology annotations

A multiprotein complex that forms a stable complex with large ribosomal subunits (60S in eukaryotes and 50S in prokaryotes) containing stalled polypeptides and triggers their degradation (ribosomal quality control). In budding yeast, this complex includes Cdc48p, Rkr1p, Tae2p, Rqc1p, Npl4p and Ufd1p proteins.

Identifier: GO:1990112
Synonyms: ribosome quality control complex; ribosome-bound quality control complex
Parent terms: is a protein-containing complex
Aspect: cellular component
Evidence codes: IEA electronic annotation

Genes annotated directly (1):
- ltn1.L (listerin E3 ubiquitin protein ligase 1 L homeolog): part of, IEA
